Organism: Homo sapiens
Source: ChEA3 tissue library, liver
Content: genes co-expressed with the factor in samples of this tissue

Co-expressed genes (300):
BASP1, PLCD3, HR, JPH3, L1CAM, RABL6, SLC7A5, LMO1, CBX2, MGAT5B, RIMS4, AKR1B1, AVPR2, NPY4R, LAMA5, ARHGAP39, RP11-350O14.18, NCOR2, TKT, NPY4R2, FIBCD1, CDKN2A, NUP210, TCOF1, FOXO6,
RP11-546B8.6, HCN2, GRIN2D, RHOV, IGFL1P1, CAD, GPR156, MYO10, ANKRD63, MYPN, TLE2, LRFN4, ALPG, CDK5R2, ADCY3, STXBP1, GBX2, HOXC5, RPL8, FOXL2, SMIM45, HOXC13, TMEM250, PRRC2B, DMRTA2,
KRT81, HOXC9, FOXM1, ULK1, PTPRU, ZMYND19, LHX5, PKN3, ISL2, GTF2IRD1, PRPF8, PRSS21, NMNAT2, GPRIN1, DCAF13P2, AE000658.25, KIAA1549, WNT6, BARHL1, NACC1, DPY19L2P5, NUP188, GCN1, NELFB, DLX4,
PFAS, ANKRD13B, GABRQ, SIX2, YBX1, PDXK, TRABD2A, NONO, SHISAL1, RP11-428O23.1, AC069368.3, KRT9, PAX4, NDOR1, CH507-42P11.8, CDC25B, MNX1, PTBP1, FBXL16, BCAR3, CHAF1A, HCFC1, HOXC6, RRP1B, CDK16,
TOR4A, UHRF1, PLEC, PTPRS, ALPP, CIZ1, TLX3, CYCSP6, PODXL2, DBF4B, DLX3, BSG, LMNB2, ELF4, CDR2L, IRAK1, LLNLR-271C9.1, PDGFRB, FOXL2NB, CHRNA9, RP1-85D24.1, CALHM3, ABL1, PITPNM1, DHX37,
HOXC11, SH3GL2, FOXE1, RSPH4A, HNRNPAB, POLD1, CTD-2161E19.1, NT5C1A, PWP2, PSAP, RAD51L3-RFFL, UGT1A7, FSCN1, RAD21, SNRNP200, QSOX2, DDX23, PSMC3IP, SPINDOC, PRRC2A, AC024162.2, MPP2, SAPCD2, PIK3C2B, KCNJ12,
LRRC26, PLCB3, POLR2A, MCIDAS, ITPR3, EFTUD2, FOXK1, LDHB, ADGRL1, DPYSL5, KIAA0319, USP5, PPP1R26, IGF1R, TSSK5P, ABCB9, ATP13A1, PHF19, WRAP53, LARP1, KIF7, FNDC10, ABC7-42404400C24.1, KIF18B, SENP3,
CDC6, MRC2, SLC6A7, PGAM5, CFAP157, NPTX1, MYBL2, INCENP, RP11-31H15.2, AK4P3, CITED1, NOP2, TRIP13, CLCA2, RP11-666O2.4, MYBBP1A, RECQL4, STIP1, ARHGEF4, TONSL, PPM1G, DYNC2I2, RP11-342M3.2, FAM171A2, MED22,
LRP8, C1QTNF6, FLYWCH2, GEMIN4, RP11-241M13.2, HMGXB3, CHD3, MCM2, KHSRP, WDR4, CERS1, RP11-434D2.9, SF3A1, DHX30, GATA2, CCT5, TEAD4, RAVER1, FGD1, BAG1, CAMSAP1, TFAP2C, VARS1, CTD-2571E19.3, AC090094.1,
GTF3C2, PRKX, PFKM, NCAPD2, MAML1, RTL6, RP11-810P12.1, CCDC77, SIM2, RP11-66N11.6, A4GALT, NLGN3, INTS1, DDX54, JADE2, GNAS, TRIM28, HOXC10, GDF1, DNAAF5, CCDC166, ATAD3A, ADGRB2, EHMT2, SBF1,
TWNK, LY6K, HROB, RBM15B, HUWE1, FBXO41, RPTOR, EIF5A, CEACAMP11, RAD54L, RP11-989E6.11, EIF1P4, TINCR, GNAI2P2, ZNF280A, BRPF1, NSUN2, SLC16A3, SYT12, CH507-42P11.2, C5orf34, SLC6A6, HAUS5, NEURL1, GRIN1,
PKM, SLC25A6, COL6A4P1, PFN1, PRDM12, KPNB1, ASPNAT, EIF3B, RCC2, ATP1A3, USP11, CTD-2135J3.4, EXOSC2, ENTR1, SLC52A2, ADAM11, RPL18A, HNRNPM, DYNC1H1, SNAPC4, NME2, CD24P2, NEUROG2, GSG1L2, RRP1

Transcription factor: PITX1 (paired like homeodomain 1)
